Organism: Mus musculus
Source: miEAA, miRTarBase mature

microRNAs (17):
mmu-miR-297c-5p, mmu-miR-466a-5p, mmu-miR-297b-5p, mmu-miR-466d-5p, mmu-miR-298-5p, mmu-miR-466e-5p, mmu-miR-511-3p, mmu-miR-466p-5p, mmu-miR-1187, mmu-miR-675-3p, mmu-miR-466l-5p, mmu-miR-466i-5p, mmu-miR-297a-5p, mmu-miR-129-5p, mmu-miR-1198-5p, mmu-miR-466k, mmu-miR-377-3p

microRNA set: Vdr
